PMC4489805-pone.0132249.s008.xls-STAT1 T Cell activation-Unnamed 4 STAT1
Homo sapiens, Enrichr library Rummagene transcription factors

Study: PMC4489805
Set type: gene sets mined from supplementary tables of open-access papers
Resource: https://rummagene.com/

Genes (30):
- AGRN (agrin)
- APOE (apolipoprotein E)
- BCL10 (BCL10 immune signaling adaptor)
- CCL22 (C-C motif chemokine ligand 22)
- CCL7 (C-C motif chemokine ligand 7)
- CD247 (CD247 molecule)
- CD3E (CD3 epsilon subunit of T-cell receptor complex)
- CD83 (CD83 molecule)
- CD86 (CD86 molecule)
- CDKN1A (cyclin dependent kinase inhibitor 1A)
- FYN (FYN proto-oncogene, Src family tyrosine kinase)
- GJA4 (gap junction protein alpha 4)
- HSPH1 (heat shock protein family H (Hsp110) member 1)
- IKBKB (inhibitor of nuclear factor kappa B kinase subunit beta)
- ITGA5 (integrin subunit alpha 5)
- ITK (IL2 inducible T cell kinase)
- KCNN4 (potassium calcium-activated channel subfamily N member 4)
- PPP3CB (protein phosphatase 3 catalytic subunit beta)
- PTPRC (protein tyrosine phosphatase receptor type C)
- RBPJ (recombination signal binding protein for immunoglobulin kappa J region)
- SATB1 (SATB homeobox 1)
- SIGLEC1 (sialic acid binding Ig like lectin 1)
- SIGLEC24P (sialic acid binding Ig like lectin 24, pseudogene)
- SIGLECL1 (SIGLEC family like 1)
- SLAMF1 (signaling lymphocytic activation molecule family member 1)
- SPHK2 (sphingosine kinase 2)
- SUCNR1 (succinate receptor 1)
- THBS1 (thrombospondin 1)
- TNFRSF4 (TNF receptor superfamily member 4)
- VAMP8 (vesicle associated membrane protein 8)
